Organism: Homo sapiens
Source: Enrichr library PFOCR Pathways 2023
Set type: genes read from a pathway figure of a published paper
Resource: https://pfocr.wikipathways.org/

Genes (9):
- CUL4B (cullin 4B)
- IL22 (interleukin 22)
- AHRR (aryl hydrocarbon receptor repressor)
- CYP1A2 (cytochrome P450 family 1 subfamily A member 2)
- POLL (DNA polymerase lambda)
- CYP1B1 (cytochrome P450 family 1 subfamily B member 1)
- AHR (aryl hydrocarbon receptor)
- CYP1A1 (cytochrome P450 family 1 subfamily A member 1)
- IL22B

Set: PMC6727512 F1
Study: PMC6727512
